Organism: Mus musculus
Source: TransmiR v3, literature

Activated microRNAs (1):
- mmu-mir-30e: BV2, ChIP, Luciferase reporter assay; PMID 37990334

Transcription factor: Nr4a2 (nuclear receptor subfamily 4, group A, member 2)
